Organism: Homo sapiens
Source: KEA3, PTMsigDB library
Content: substrates from PTMsigDB

Substrates (6):
- EEF1A1 (eukaryotic translation elongation factor 1 alpha 1)
- SMAD2 (SMAD family member 2)
- TGFBR3 (transforming growth factor beta receptor 3)
- TP63 (tumor protein p63)
- OTUB1 (OTU deubiquitinase, ubiquitin aldehyde binding 1)
- ENG (endoglin)

Kinase: TGFBR1 (transforming growth factor beta receptor 1)
